BCL11A (BCL11 transcription factor A)
Homo sapiens, ChEA3 tissue library, adipose

Content: genes co-expressed with the factor in samples of this tissue

Co-expressed genes (300):
SFTA3, RP11-265B8.5, TUBB8P6, AC009502.1, EEF1A1P27, HLA-G, BRD7P5, SLC25A5P8, CTD-2122P11.1, RP11-567G24.1, EEF1A1P29, RPL5P29, RP11-104D3.2, TUBAP2, RP11-215P8.1, EEF1A1P7, ATP6V1E1P1, RP11-440K22.1, RP3-406A7.3, EEF1A1P15, RPL10P1, PRKAR1AP1, RP11-252I13.1, RP11-272G22.2, HNRNPKP1,
RP11-458F8.3, YWHAEP5, RPS19P1, CTB-85P21.1, RP11-343B5.1, CTD-2501O3.2, EIF5AP2, RPS4XP19, RP11-296A18.5, RP1-182O16.1, VEZF1P1, RP11-329A14.2, RP11-77P16.1, RP11-126D17.1, CTD-2061E19.1, RPSAP31, RP4-775C13.1, RP11-77I22.4, RP11-543B16.2, RP11-829H16.2, AC010492.2, RP11-313E4.1, BTF3P4, RP3-406A7.1, RP11-369G6.2,
AC068137.13, RPS17P2, EXOC5P1, RP11-214N15.5, NPM1P43, RPSAP28, RP11-147K6.2, RPS23P7, RANP6, RP11-356M20.1, AC099535.4, RANP5, RPL10L, RP11-204K16.1, CTAGE1, BTF3L4P3, RP11-286H14.4, AC006445.6, RPSAP25, AC104076.2, RP11-389O22.4, PSMC1P11, AC114755.4, RPL4P4, RPL21P13,
BTF3P7, H3P38, RPL31P11, AC108039.1, CTC-448F2.3, CTD-2102P23.1, UBBP4, RPL36AP6, SUMO1P1, RPL7P57, MTHFD1P1, TUBB8P9, RPSAP23, DDX6P1, RP1-22N22.1, RP1-136J15.5, CCT4P1, RBMXP1, CCT5P2, RPL12P4, AF131215.1, RPL29P24, RP11-30M20.1, EEF1A1P10, RP11-7D5.2,
RP3-417G15.1, AC125238.2, RP11-229A12.2, RPS4XP21, ARL6IP1P1, COX5BP1, RP11-452K20.1, CYCSP33, RPSAP11, VPS35P1, ATP5MC2P1, EEF1A1P17, RPL21P6, RPS8P3, CTC-398G3.2, PFN1P1, RP11-641C17.1, KRT8P5, TCP1P1, RPS15AP9, SP3P, HNRNPCP10, RPS8P6, ATP5F1AP7, RP4-803A2.1,
HSPD1P8, TBPL2, PTBP1P, HNRNPA1P18, PA2G4P2, PROS2P, RPS4XP10, KRT18P43, HSPD1P1, RP11-379K17.5, RP11-730G20.2, SEPTIN7P8, RPL12P21, DHX9P1, RPL17P51, RPL34P33, RP1-146I3.1, RP11-759L5.2, RP11-490K7.1, EEF1A1P38, MYL6P2, EEF1B2P2, RPL24P4, RP11-512F24.1, RP13-75G22.1,
RPS3AP22, AC091654.7, NPM1P46, AC009413.2, RP6-218J18.2, HMGN2P40, ENTR1P2, SLC25A5P5, RPS4XP17, DCAF8L2, RP11-166J22.1, RHBDF1P1, PIN4P1, RP11-543E8.2, HNRNPH1P2, EIF4A1P6, RPL18P13, RP11-138H8.4, RP11-676M6.1, TUBB4BP7, SUMO4, RP11-307I14.2, PKLR, PKMP4, RPL7AP60,
RP11-154D3.1, RP11-305L7.5, HNRNPA3P2, AC016712.2, SLC31A1P1, HNRNPA3P15, TECRP2, RP11-481K9.4, RPS15AP25, FLT1P1, NACA4P, RPL17P20, AC017079.3, SEC14L3, TUBB1P1, SBF1P1, LA16C-3G11.7, KRT19P1, BIRC8, RP11-85G20.2, UBBP1, ATP5F1BP1, CDC42P5, SOCS5P5, YWHAQP7,
SMARCE1P3, CYCSP48, MEMO1P3, FOXJ1, COP1P1, EIF5AP4, AC079305.5, RP11-538P18.1, RP11-447H19.1, RP11-347C18.1, CTNNA1P1, CNOT7P1, PFN1P10, RP11-28P17.3, PABPC1P10, HSP90AB6P, RAB6C, MTND5P10, CTD-2200P10.1, VTI1BP3, RP11-334L9.1, DYNLL1P3, RP11-804H8.5, EIF5P1, GS1-590J6.2,
RP11-39C10.1, RP11-241J12.3, HNRNPA1P64, YWHABP1, RP11-347H15.2, RPL4P3, RP11-795H16.2, SRP72P1, SEPTIN7P7, RPL7P5, VTI1BP1, RP11-417L14.1, RP11-367J7.4, RP5-854E16.2, RP3-486I3.4, IGBP1P4, PMPCAP1, KB-1205A7.1, RP1-241P17.4, CALM2P3, RNF5P1, NUS1P4, RP11-815J4.5, PGK1P2, TCEA1P3,
SNX6P1, RP13-93L13.2, RPL7AP38, AC016716.1, RP5-836E8.1, HLA-DRB8, RP4-580O19.2, RPS7P6, BTF3L4P1, PON1, HSPD1P7, RP11-164H5.1, SUCLA2P3, USP12PY, CSNK1A1L, TUBB8, TBCAP1, HNRNPH1P3, RP11-109P14.8, CTAGE10P, HMGB1P12, AC026271.5, AC078899.1, RP11-1084J3.1, RP3-510O8.3,
AC092573.2, EIF4A1P10, CDV3P1, RP11-90H3.1, TUBB4BP2, RPLP0P11, ACTN4P1, PSMD8P1, PABPC3, RP11-429H5.1, RPL7P11, PKMP2, NPM1P52, RP11-51O6.1, RP11-446E9.1, EEF1GP3, SETP1, RP11-388B24.4, EIF3LP3, AFG3L2P1, RP1-3E10.2, HNRNPA1P43, EEF1A1P16, CAP1P2, CNN2P10
